Organism: Macaca mulatta
Source: Gene Ontology annotations
Aspect: biological process
Evidence codes: IBA biological aspect of ancestor; IEA electronic annotation

Genes annotated directly (5):
- FHIT (fragile histidine triad diadenosine triphosphatase): involved in, IBA; IEA
- KLHL40 (kelch like family member 40): involved in, IBA
- N4BP1 (NEDD4 binding protein 1): involved in, IBA; IEA
- TRIM39 (tripartite motif containing 39): involved in, IBA
- UBXN1 (UBX domain protein 1): involved in, IBA; IEA

Genes annotated directly: involved in, IEA (26):
BAG5, BAG6, CAMLG, CBX4, CCAR2, CSNK2A2, DDRGK1, EIF3H, GIPC1, HFE, HSP90AB1, MAP1A, NOP53, OGT, PHF20L1, RPP21, STK33, TLK2, TTC36, UCHL5, USP26, USP38, USP5, USP7, USP9X,
WAC

Further genes annotated to more specific terms (3):
- STYX (serine/threonine/tyrosine interacting protein)
- FBXO32 (F-box protein 32)
- KAT2A (lysine acetyltransferase 2A)

GO term: negative regulation of proteasomal ubiquitin-dependent protein catabolic process
Any process that stops, prevents, or reduces the frequency, rate or extent of the breakdown of a protein or peptide by hydrolysis of its peptide bonds, initiated by the covalent attachment of ubiquitin, and mediated by the proteasome.
Identifier: GO:0032435
Synonyms: down regulation of proteasomal ubiquitin-dependent protein catabolic process; down-regulation of proteasomal ubiquitin-dependent protein catabolic process; downregulation of proteasomal ubiquitin-dependent protein catabolic process
Parent terms: is a regulation of proteasomal ubiquitin-dependent protein catabolic process; is a negative regulation of proteasomal protein catabolic process; is a negative regulation of ubiquitin-dependent protein catabolic process
Regulates: negatively regulates proteasome-mediated ubiquitin-dependent protein catabolic process
Child terms with annotated genes: negative regulation of SCF-dependent proteasomal ubiquitin-dependent catabolic process (4)
